MP_DECREASED_VASCULAR_ENDOTHELIAL_CELL_NUMBER
Mus musculus, MSigDB 2026.2.Mm, Mammalian Phenotype Ontology

less than normal number of cells lining the vasculature

Exact source: MP:0006057

Members (8):
Bcl2, Crebbp, Git1, Nos3, Pald1, Ptpn12, Qki, Vegfa
